Organism: Homo sapiens
Source: DGIdb

Targets (4):
- ADRB1 (adrenoceptor beta 1): agonist, inhibitor; GuideToPharmacology
- ADRB2 (adrenoceptor beta 2): agonist, inhibitor; GuideToPharmacology
- ADRB3 (adrenoceptor beta 3): agonist; GuideToPharmacology
- EHMT2 (euchromatic histone lysine methyltransferase 2): DTC

Compound: CGP 12177
